Organism: Homo sapiens
Source: Harmonizome dataset HMDB Metabolites of Enzymes
Set type: metabolite
Association: protein-metabolite associations by manual literature curation
Measurement: association by literature curation

Genes (34):
APOA1, APOA4, APOA5, APOB, APOC3, APOE, CD36, CEL, CES1, CETP, CPT1A, CPT1B, CPT2, DGAT1, DGAT2, LIPA, LIPC, LIPE, LIPF, LIPG, LPL, MGLL, MOGAT1, MOGAT2, MOGAT3,
MTTP, P4HB, PLB1, PNLIP, PNLIPRP1, PNLIPRP2, PNPLA3, PNPLA4, SLC27A1

Gene set: TG(18:1(9Z)/20:4(5Z,8Z,11Z,14Z)/20:5(5Z,8Z,11Z,14Z,17Z))
Link: http://www.hmdb.ca/metabolites/HMDB50097
